Gene list: Pseudohypoparathyroidism
Species: Homo sapiens
Database: Enrichr library Jensen DISEASES
Set type: genes associated with a disease
Resource: http://diseases.jensenlab.org/

Genes (15):
- GHRH (growth hormone releasing hormone)
- GNA15 (G protein subunit alpha 15)
- GNAS (GNAS complex locus)
- GNAS-AS1 (GNAS antisense RNA 1)
- HDAC4 (histone deacetylase 4)
- PDE4D (phosphodiesterase 4D)
- PLPPR3 (phospholipid phosphatase related 3)
- PRKAR1A (protein kinase cAMP-dependent type I regulatory subunit alpha)
- PTH (parathyroid hormone)
- PTH1R (parathyroid hormone 1 receptor)
- PTHLH (parathyroid hormone like hormone)
- STX16 (syntaxin 16)
- STX16-NPEPL1 (STX16-NPEPL1 readthrough (NMD candidate))
- SVOPL (SVOP like)
- TRH (thyrotropin releasing hormone)
